# negative regulation of collagen fibril organization

Organism: Canis lupus familiaris
Source: Gene Ontology annotations
Aspect: biological process
Evidence codes: IEA electronic annotation

Any process that stops, prevents or reduces the frequency, rate or extent of collagen fibril organization.

Genes annotated directly (1):
- EMILIN1 (elastin microfibril interfacer 1): involved in, IEA

Identifier: GO:1904027
Synonyms: down regulation of collagen fibril organisation; down regulation of collagen fibril organization; down regulation of fibrillar collagen organization; down-regulation of collagen fibril organisation; down-regulation of collagen fibril organization; down-regulation of fibrillar collagen organization
Parent terms: is a negative regulation of extracellular matrix organization; is a regulation of collagen fibril organization
Regulates: negatively regulates collagen fibril organization
